A-77636 hydrochloride
Homo sapiens, DSigDB

Evidence: PubChem bioassay activity

Targets (14):
- APAF1 (apoptotic peptidase activating factor 1)
- DRD1 (dopamine receptor D1)
- DRD2 (dopamine receptor D2)
- DRD3 (dopamine receptor D3): Potency 31.6228 uM
- EHMT2 (euchromatic histone lysine methyltransferase 2): Potency 15.8489 uM
- ERAP1 (endoplasmic reticulum aminopeptidase 1)
- GNA15 (G protein subunit alpha 15)
- HSP90AA1 (heat shock protein 90 alpha family class A member 1)
- MLLT3 (MLLT3 super elongation complex subunit)
- MPHOSPH8 (M-phase phosphoprotein 8): Potency 19.9526 uM
- RGS4 (regulator of G protein signaling 4)
- TAAR1 (trace amine associated receptor 1)
- TDP1 (tyrosyl-DNA phosphodiesterase 1): Potency 23.1093 uM
- UBE2N (ubiquitin conjugating enzyme E2 N)
